hsa-miR-548o-3p
Homo sapiens, DIANA-TarBase v9

Targets supported by HITS-CLIP (105):
GATA3, OCLN, MARCKS, PTPN3, TBL1XR1, TSC22D2, SLX4IP, PPP3CB, PIKFYVE, XPO1, ANTXR2, PEDS1, FKBP5, CSDE1, MEF2D, COPB1, KLF6, BRIX1, RABGAP1, ATG5, EMC7, JAK2, WASHC4, ATF7IP, NUP188,
AGL, ZNF280C, RABGEF1, TMPO, RYBP, NCAPG2, NFAT5, ENSG00000285827, RHOBTB3, SOS2, RBM17, ELMOD2, USP1, THTPA, EVI2A, HNRNPF, RREB1, BRPF3, RTN4RL1, RPS6KA3, EIF4A2, MYO1D, POLI, CNOT10, SREBF2,
RECQL5, KDM1A, DGKH, ENSG00000284461, CAND1, NR2F2, MYBL1, NCK1, ABCC1, TUBB2A, NCOA6, HIPK3, KMT2C, USP47, SMARCA5, DCAF17, CDYL2, ARID2, PPP2R5D, MSL2, ACAT2, ELF2, YWHAH, NDUFAF6, ATRX,
CPSF3, INPP4A, VEGFC, MAP4K5, B4GALT6, NUDT21, DDI2, NDEL1, SETD2, DARS1, BRCA2, SPATS2L, SEC63, FAM120A, RO60, KMT2A, MSH6, EIF5B, INSIG1, YWHAZ, PSMD13, PAXBP1, ERH, MTPN, XPO7,
OSBPL8, DNAJC2, ENSG00000265118, VEGFA, TRIM38

Targets supported by HITS-CLIP, PAR-CLIP (9):
- PSMD1 (proteasome 26S subunit, non-ATPase 1)
- SKI (SKI proto-oncogene)
- CLINT1 (clathrin interactor 1)
- PDIA4 (protein disulfide isomerase family A member 4)
- CCT6A (chaperonin containing TCP1 subunit 6A)
- MBNL1 (muscleblind like splicing regulator 1)
- RC3H2 (ring finger and CCCH-type domains 2)
- YLPM1 (YLP motif containing 1)
- PCCA (propionyl-CoA carboxylase subunit alpha)

Targets supported by PAR-CLIP (260):
PGAM4 CAPNS1 HRAS RAB14 ZNF740 FAM53C JMY LIMA1 TMEM69 SLC16A3 FAT1 SFT2D2 ZFP91 CBX5 CAV1 ZFP36L1 PPP4R3B HNRNPM UGCG USF2 BIRC2 STAU2 EHD2 C4orf50 SAMD4B
YARS2 CPSF6 CAPN2 YTHDF1 RNF10 NUP62CL PRRC2C KLHL9 GFM2 PDIA6 MAPKAPK2 FBXO41 PABPN1 HNRNPA2B1 POLR2B POLR1F LARP4 TRIM4 MET SAP30BP ZBTB21 PPP1R15B ZKSCAN1 IRS1 MRS2
SF3A1 GOLGA1 KCTD6 KLF12 HSBP1 LMBR1L ZFR AZIN1 DCUN1D3 TSLIG3C RAD21 HINT1 DCC PUM2 PRRC2B MED21 CELSR2 PABPC1 PAF1 RHOA ZFX SACS SF3B2 HSCB RTL8C
LASP1 UBA2 TDP2 PPIF PPP2CA BANF1 VRK2 EP400 TXNDC5 PAPOLA WDR45B PHLPP2 PTBP1 STMN1 ARL6IP1 FAM177A1 GCN1 PTCD1 HUWE1 CHTOP ANKLE2 SF3A2 PIM1 TAP2 MYO9A
STAU1 SAFB G2E3 ARHGAP11A FOXK1 GCLC H4C2 PSMD8 RBM39 LAMC2 KMT2D ATP1A1 SSR2 IL1RAP PDLIM5 SEL1L IL10RB ADGRG6 FUBP3 HNRNPA1L3 FBL BTBD3 PRRC2A ZBTB20 BCORL1
ATP2A2 CEP85L WBP1 PEDS1-UBE2V1 SF1 CAPRIN1 MKLN1 SRD5A3 PSMD11 FOXJ3 ALYREF TTLL5 SLC3A2 RPS6 PEX6 SEPTIN2 TP53RK SLC6A3 EIF4A1 AMOTL2 RRP12 RAP1A TMED2 ZBTB7B CBFB
SCRIB REL SLC25A46 SGCB SAMSN1 WARS1 ZFHX4 NUCLEOLIN ZCCHC8 ATPAF2 DUSP7 AP1S3 SLC35F2 SIRT1 SLC7A5 SPTBN1 CHP1 ST14 SERTAD2 KLHL8 SREK1 NAB2 TAF1 ABCF1 COBL
IER2 PINX1 UBE2I MAPK6 PPIE CLASP1 GPN2 SESN2 DDX54 PRDM4 CREBRF VCP EIF4G1 TXLNG PRKAR1A CHMP7 ABHD5 ARHGEF3 NSD1 KIF3B CLSTN1 RASSF2 ILF3 DNAAF2 SMC2
NUCB1 NCOA2 PRPF19 XIAP TFIP11 LCOR DDX42 NSD3 SETD5 TATDN1 NOP2 CERS2 PRPF8 FOXC1 DIDO1 MYO5A REST STT3A MT-ND6 ITPRID2 RPL18 PHLDA1 UBR5 CCND3 CHEK1
AMD1 DGAT2L6 HSPA1B DMD CSE1L TUFM KIF13B RBBP6 KPNB1 SMIM7 XRCC5 ICMT DNMT1 INO80D RGP1 KCMF1 WEE1 LUC7L3 EXOSC7 HAPSTR1 SERP1 EIF3M BLTP1 NOPCHAP1 CACYBP
FBXW2 CELF1 DSP ZW10 GNAI1 IP6K1 SMCHD1 LOC128125822 LYSMD3 SMURF2
